# negative regulation of cytoplasmic pattern recognition receptor signaling pathway

Organism: Bos taurus
Source: Gene Ontology annotations
Aspect: biological process
Evidence codes: IEA electronic annotation

Any process that stops, prevents, or reduces the frequency, rate or extent of the series of a cytoplasmic pattern recognition receptor signaling pathway.

Genes annotated directly: involved in, IEA (7):
SEC14L1, TSPAN6, TARBP2, RNF39, TNFAIP3, TAX1BP1, MARCHF5

Further genes annotated to more specific terms (41):
- PLD3 (phospholipase D family member 3)
- TREM2 (triggering receptor expressed on myeloid cells 2)
- NLRX1 (NLR family member X1)
- PTPN22 (protein tyrosine phosphatase non-receptor type 22)
- CPTP (ceramide-1-phosphate transfer protein)
- PLD4 (phospholipase D family member 4)
- TREX1 (three prime repair exonuclease 1)
- PPT1 (palmitoyl-protein thioesterase 1)
- AKT1 (AKT serine/threonine kinase 1)
- TRIM65 (tripartite motif containing 65)
- ABHD17A (abhydrolase domain containing 17A, depalmitoylase)
- PTPRS (protein tyrosine phosphatase receptor type S)
- FBXL2 (F-box and leucine rich repeat protein 2)
- NPLOC4 (NPL4 homolog, ubiquitin recognition factor)
- FAM120A (family with sequence similarity 120 member A)
- ZDHHC12 (zinc finger DHHC-type palmitoyltransferase 12)
- ZNFX1 (zinc finger NFX1-type containing 1)
- GRAMD4 (GRAM domain containing 4)
- ZDHHC18 (zinc finger DHHC-type palmitoyltransferase 18)
- AARS2 (alanyl-tRNA synthetase 2, mitochondrial)
- ERBIN (erbb2 interacting protein)
- F2RL1 (F2R like trypsin receptor 1)
- PRMT5 (protein arginine methyltransferase 5)
- LYPLAL1 (lysophospholipase like 1)
- DHX58 (DExH-box helicase 58)
- ABHD8 (abhydrolase domain containing 8)
- C1QBP (complement C1q binding protein)
- NLRC3 (NLR family CARD domain containing 3)
- TRIM11 (tripartite motif containing 11)
- SMPDL3A (sphingomyelin phosphodiesterase acid like 3A)
- PELI2 (pellino E3 ubiquitin protein ligase family member 2)
- TKFC (triokinase and FMN cyclase)
- RNF125 (ring finger protein 125)
- CSNK1A1 (casein kinase 1 alpha 1)
- UFD1 (ubiquitin recognition factor in ER associated degradation 1)
- GPATCH3 (G-patch domain containing 3)
- ENPP3 (ectonucleotide pyrophosphatase/phosphodiesterase 3)
- AURKB (aurora kinase B)
- SPSB3 (splA/ryanodine receptor domain and SOCS box containing 3)
- OGT (O-linked N-acetylglucosamine (GlcNAc) transferase)
- RAB7B (RAB7B, member RAS oncogene family)

Identifier: GO:0039532
Synonyms: negative regulation of cytosolic pattern recognition receptor signaling pathway
Parent terms: is a negative regulation of immune system process; is a regulation of cytoplasmic pattern recognition receptor signaling pathway; is a negative regulation of intracellular signal transduction
Regulates: negatively regulates cytoplasmic pattern recognition receptor signaling pathway
Child terms with annotated genes: negative regulation of toll-like receptor 3 signaling pathway (2); negative regulation of toll-like receptor 9 signaling pathway (6); negative regulation of MDA-5 signaling pathway (3); negative regulation of RIG-I signaling pathway (8); negative regulation of nucleotide-binding domain, leucine rich repeat containing receptor signaling pathway (3); negative regulation of inflammasome-mediated signaling pathway (13); negative regulation of cGAS/STING signaling pathway (11)
